Transcription factor: NFKB1 (nuclear factor kappa B subunit 1) (part 1 of 4)
Species: Homo sapiens
Database: TFLink, small- and large-scale evidence

Targets (14169):
LINC03040, NHLRC4, MYOF, SDHC, PCNT, GIMAP2, PJA1, DMAC2, IZUMO1, CNTN2, VAV2, IL17A, BEGAIN, PCLAF, EEF1AKMT3, COMT, ARL14EP, RCC2, SPP1, HMMR, GOLT1B, DAAM1, TRIB3, IDH3B, ELF4,
TARBP2, SLC6A15, CHGB, ICA1L, SLC25A28, ZZZ3, GNG8, GSG1L2, CNOT6L, FAM161B, PARVB, TGFB1, GDF11, SLC45A3, GNA11, ATAD1, AKAP12, HSCB, ZBTB14, DPH3, KATNIP, C1orf159, TMEM218, CDH7, LYPLA2,
BATF2, TCFL5, RXYLT1, MYO1C, TMEM190, KCMF1, MRPS33, LRGUK, RPS6KA5, TTLL7, RHPN1, RDX, PABPC1L, ZC3H14, COQ2, CD2, FBXL8, CSNK1G1, PCMTD2, GATAD1, BCL10, ZNF2, ASTN2, ORC4, ZNF552,
SYCP2L, CES1, TP53TG5, BCAR3, DMGDH, ZNF180, TLE3, CHST11, NEK7, AQP4, THAP4, ADCY3, TRAF3IP2, PDE4DIP, CNTNAP2, TLCD3A, ABLIM2, SPIN2B, HGS, KDM5C, AMOT, JPH4, RGS19, DOK4, FCRLB,
CEP162, ADGRG7, SHQ1, IFIT1B, TAF13, RPL27A, PHB1, SIAH1, LSS, WFDC3, FBXO3, PALS1, GTSF1, PAPOLB, VNN1, COL6A5, CDK11B, CLPB, NEGR1, ROMO1, CHST12, NR1H3, ZC3H12D, STX16, TTC12,
KRT18, PPM1M, ARL14EPL, RAB1A, PPIL2, RNF214, SHISAL2B, SRP54, TMEM145, SEL1L2, HADHA, TSEN54, ARHGEF40, ISCU, MARCKS, TNFAIP6, C6orf136, LIMS2, ROM1, RTF2, METTL4, GBP7, XPNPEP1, MATN3, AKAP4,
CDH13, PLIN1, NAA80, CRYBB1, AKAP13, ZNF793, EFCAB7, WNT4, SMURF1, ITGB5, HIRA, BFAR, IRF1, FBXL4, MAOA, WNT5A, ALG2, LIMA1, EXTL2, RAD54L, GPATCH2, COX6A1, AHNAK, CHM, CYBA,
NOL10, RUBCN, ZNF714, ZNF160, LIMD2, TF, KIF3A, TMEM220, DESI1, CWF19L2, FEN1, PLPBP, USP8, HEATR5B, METAP2, ACOX1, DNAH7, PPP4R4, ZMIZ2, NHLRC3, ADH4, DGCR6L, FOXK1, LOC645967, DNAI7,
STKLD1, MDGA2, C1orf105, MMP27, BMP1, NDFIP2, FXYD6, SRP72, ABHD17A, DHDDS, KCTD3, RHPN2, DST, SBNO2, IGF2, S100A14, SLC38A12, RMDN1, TRPC7, SLC41A3, HHLA2, STT3B, POLQ, GADD45GIP1, SIK3,
LLGL1, GABBR1, PSEN1, NECTIN2, MED11, CEP44, EAF2, FOXH1, EIF4EBP1, MANEAL, ATP6V0E2, SPRTN, IL6R, KLRD1, STARD10, SSB, SECISBP2, ADGRA2, JOSD2, SPIB, EVA1B, KCNH1, KARS1, HOMER3, RBBP5,
MRPL36, GTF3A, CAMKK1, ZCWPW1, PAN2, PHYHD1, MED12, OGFR, NDRG3, MAN1C1, FGD4, FZD8, MYO7B, MAPK8IP3, C7orf25, SRPRA, RILPL2, HSH2D, ZNF511-PRAP1, POLR1A, MBTPS2, RUNX3, USPL1, TRIM54, CEP131,
SLC10A2, AHRR, E4F1, FOSL1, RINT1, C2orf72, SENP7, USP40, MT-CO2, METAP1, AHCYL1, NUFIP2, TFB2M, KIF18B, OAZ3, TTC38, PRRC2A, GGH, SLIT2, RNASEK-C17orf49, TPCN1, ZCCHC2, CSGALNACT2, SLC13A4, PDE11A,
AMPD3, MLLT10, ATP2B4, DTL, MED9, FRY, SLC12A2, PIK3CD, CYSRT1, SEC22B, EP300, CDPF1, IGFBP6, EEIG1, ZBTB16, CHD5, FGF12, GLDC, ATM, TRIM29, RAPGEF3, CD83, RPS10-NUDT3, NTS, MICAL1,
CCDC170, CD1A, PDZD2, HMGCS2, LAT, GCA, ELK3, SEPSECS, SGSM3, SCO1, ETAA1, NUP62, CGB1, VSTM5, TIMM10, HSD17B1, SLPI, RRP12, NOTUM, TLR1, FIMP1, BCL2A1, RNF26, DLST, ZFX,
MFSD6L, STRN, KRTAP20-1, RNF123, CEP164, SLC15A3, ATOSA, ICAM5, MRNIP, CTNND1, GKAP1, VRK1, TM2D1, TRIM55, ZNF451, TRAK1, CDK8, KLHL14, SLC45A4, TEX14, KLHL29, VASH1, HOATZ, NAGA, ITSN2,
VAV3, AASDH, CD164, NQO1, BIRC2, MTFMT, KEAP1, PROB1, LCAT, TOM1, CYC1, KLHL33, DPYSL3, FOXP4, EOMES, PJVK, ZNF507, GFAP, MREG, PLG, NNT, MECR, GRINA, MRE11, NT5C,
NUP205, ABCB8, WDR43, PRIMPOL, IFFO1, TM9SF3, EIF2S3, MRPL12, MXI1, PLTP, KAT2B, ERV3-1, DAG1, AFG1L, SNX10, COX6A2, HBS1L, NOTCH3, NUP155, RO60, SLC14A2, VMAC, IDI1, CADM2, TACR2,
PDCD7, DHX9, UBAP2, NR1D1, CDRT15L2, PHF5A, FBXW9, PRMT2, DSE, MAP4K2, OXCT1, BRAP, HILPDA, ZNF846, MCMBP, RMND1, RPH3AL, ENOX1, PIGH, GJB7, NTRK1, ARHGAP22, SGCD, KIRREL2, FBN1,
ZYG11B, AP1B1, LIAT1, PIGB, L3MBTL1, APPL1, ATP13A4, CNTLN, ERGIC1, WFDC11, BAZ2B, APOOL, EIF2B4, RPS27L, TGFBR3L, HYCC2, ARID1A, NKAP, KLF8, ANKRD40, CAST, SACK1E, USP46, ID1, PRR25,
HDGFL2, IL20, ATP2A1, POLD2, PTAR1, FNDC5, UQCR10, SACM1L, OSTC, GDAP1L1, TBX1, PAQR9, RHCE, EME1, HERC6, SEMA3D, ANKRD7, ABHD8, COPE, ZWILCH, PPIC, PI4KB, PLA2G15, ARL6IP1, OSBPL5,
MRPL48, MPHOSPH6, NCLN, GPHRB, CHRAC1, USP34, DISC1, LYG2, ERBB4, SSR3, HSD17B2, ADRA2B, RHOC, GJB1, EOGT, SKIC3, FUCA2, HEATR5A, GPER1, TSPAN1, MMP9, GRHPR, OXA1L, INO80E, DCLRE1A,
DEMA1, TYMS, ME1, GLIS3, PRM3, FBXO6, COPG1, AMN1, CIAO2A, NHERF2, CBLB, CDKL1, TXNRD2, PHOX2A, DOK2, CBX6, CLNK, API5, APBB1, ADAM9, TUT1, ZNF652, ZNF773, WRAP53, ZBED1,
PTOV1, ARMC10, PFN2, AP3D1, CFAP44, HFE, SNAPC2, NUP133, ROBO4, PANK4, TMCC3, BAG4, HS3ST3B1, YTHDF1, CD19, PRICKLE2, SNAPC3, SEMA4A, TRAM2, KCNH2, FOXL1, SVIL, HLA-B, SLC25A21, SLC22A4,
ZNF433, MYLIP, SMIM14, PSMC6, RNASE4, C4orf50, MPP7, PRKAB1, CCT6B, EPC2, KCTD14, ZNF681, NRG1, KPNA4, SSH2, YIPF3, GH1, MTCL1, ZNF747, CTNNBL1, PPP2R5A, ALDOC, CHURC1-FNTB, RAET1L, EXOSC3,
ACTN1, SUGP2, ULK1, FAM50B, PHC3, GOSR1, NFIC, DIXDC1, DDX60, PPIL6, ZSCAN32, MAPK13, MDK, LSM3, ATE1, RIPK1, TRAF5, PDE1A, SMKR1, AKAP7, SPG7, TBX5, UBE2L6, LRIF1, KLHDC9,
PLEKHH2, CEP192, ZNF669, PCDH9, SGK1, JUP, FGF1, TMEM60, TMEM200B, UTS2B, KMT2C, TMEM265, TBCCD1, MIER2, ZNF627, GOT2, EDN2, VPS26B, RALB, IFRD1, DNLZ, INPP5F, RPS4X, AAMDC, SSNA1,
ACSM3, ATP6AP1L, CBX5, ARSH, FBXO32, NOTCH1, SEMA3C, NFKBID, REXO4, HSPA2, STRN3, CYP2D6, RNF141, DKKL1, C1QL1, BEAN1, THUMPD3, NUP54, PARP1, INAFM1, SMAD7, FTSJ3, NKAPD1, ITGB1, SLC35A2,
CDK5R1, MTRFR, VGF, CHST9, TAGLN, PPP2R5C, FEM1C, SFRP1, ADH5, CFAP73, MYEOV, PSMD9, HS2ST1, SULF2, PBX1, PZP, OR1A2, OXLD1, AGBL4, DSN1, PRRC1, PPIB, MYH10, S1PR1, MGAM,
NDUFB7, AMN, AGBL5, CNP, DNAJC5, PBDC1, OR4D9, DOK7, SLC2A2, XKR4, TMC1, GTSE1, LOC730098, ZNF284, VAMP8, AR, FAM86B1, ZSWIM8, ANTKMT, DTX1, CRIM1, WDR70, PLEKHF1, GLUD2, TMEM35A,
RPS25, SERTAD3, TOX, BCR, RAP2A, UGDH, IQUB, TMPO, ENTPD2, MRPL16, RNF152, C2, SEMA6C, PREPL, ERBB2, ADGRA3, RNF130, TP73, PTGES, MRPL1, HLA-DOB, STAM, ATAD2, TRAJ56, BRD9,
HUNK, TONSL, FLOT1, PLEKHG6, MNDA, E2F4, TXNL4B, CHCHD7, PSME1, SMC6, PAM, CIBAR1, ACOXL, TMEM67, SPACA6, ADNP, MAMDC2, CREB3, IL36RN, CAMK1G, DENND3, TMEM71, HSDL2, TCTA, PLSCR3,
MATCAP2, SLC8B1, SRSF6, CWC15, POU2AF3, GSTM5, SUN1, ZFAND2B, FNDC4, QSOX2, TSPAN4, FAM193B, MRTFB, ITGAV, MIOS, PDXP, NTRK3, RAPGEFL1, LMAN1, GZF1, TRPV3, BRINP3, THOC5, RPA1, RPLP1,
NRROS, DDX39A, MAU2, CCDC187, CBX7, CCDC157, ITSN1, PEX10, HEPHL1, ATP6V1G2, VTA1, FOSL2, ING3, EMC8, LPAR1, GRAMD4, BFSP1, HIF1AN, ACSF3, PDCD6, EGLN3, ABCA2, COL22A1, NBN, LMTK2,
VCPIP1, CFAP36, SMIM20, TMEM70, SLC39A9, DAPK3, DEDD2, PHOSPHO2, AGTR1, CISD3, TBP, COG7, IFITM2, PIGG, POLRMT, NRBF2, TMEM222, SLC35F5, HOXA7, ABHD18, SFT2D3, MAGI3, NRDE2, CYSLTR1, PRCP,
TMEM147, DGKZ, GLUD1, LHB, DYNC1I2, TRIM7, TENM4, TTC14, MCFD2, NDUFA3, ZBED6, TNIP3, EEA1, ZBTB40, CMBL, TMEM143, COMMD5, PARP16, TBCD, NAA50, CATSPERT, PKD2, LRRN3, CD40LG, DESI2,
MSGN1, BTLA, RABIF, FAM227B, IGF2BP3, CACNB4, FCHO1, RBM27, PARK7, RAB3D, OTOF, GSTZ1, BRPF3, SERPINB10, CYB5R3, IKBIP, MPEG1, RPAP1, CENPVL3, PNRC2, VPS26A, TBC1D22A, MUC6, BLOC1S4, PPHLN1,
EPHB6, HBP1, SEZ6L2, TLCD3B, SLC11A2, KIAA1328, COA3, HRK, PLEKHG5, SPATC1L, NEU4, CCDC102A, SLFN5, PIANP, FKBP3, GALNT17, RARB, SMARCAD1, NUTF2, CCNG2, RNF14, TGDS, FBXO43, NOTCH2NLA, PRCD,
DBP, FAM117A, IL1RAP, FCHSD1, SRRT, EIF4E, POMP, ZFP1, ABRAXAS2, IRF7, INHBE, BECN1, NEXMIF, TSPAN33, SPAG8, FRMPD2, TOMM20L, AP5M1, ADGRF3, TMEM225B, MACO1, PPP2R2D, HAUS5, H6PD, PIK3AP1,
MGME1, NEIL2, MORN2, FAM32A, PRMT5, LCN8, MICA, CDK16, OSBPL2, STRA6, TP53I3, FUBP3, TXLNB, PACSIN3, MYL5, CREB3L1, TIPIN, DNPEP, DYM, MED1, DPYD, TCEA1, BMP8B, HACD1, BARX2,
ZNF784, EFNA4, TNFRSF4, GPR137B, PAFAH1B2, LRAT, IL18BP, C7orf33, POLR3F, TRAPPC10, TPRG1L, SLC27A4, CC2D2A, SH3RF1, SRPK2, ARK2N, ARID2, PSG6, ENOPH1, PPP1R12B, LGALS13, SLC22A16, CDC42EP4, MAL2, BTNL8,
TRPV2, EHBP1, ACTA2, SAMD9, C6orf52, SGSM1, LRRC20, MRPS28, DIPK1B, NOL11, MAGT1, CHD8, DAB2IP, NR1D2, TM7SF2, POGK, CAV1, RNF112, YME1L1, GNA12, IGFL1, UNC5C, RALBP1, IGF2BP1, HRH3,
CYB5R2, KMT5B, FDXR, MEN1, GALNT13, MCF2L, ONECUT2, NYAP1, CFTR, PSMB3, ZNF575, MEGF9, PLAC9, LTBP1, SP140L, RAB22A, TCEA2, EDEM1, MYO5A, DOCK7, KCNS2, SPACA5, TET3, PSAP, NXF1,
PRKCSH, LMBR1L, PDE4B, KCTD7, CTNNA3, PGBD2, PLS1, KLHL6, MARCHF10, RPS6KA3, SART1, CD274, RABL2A, SLC2A9, TRBV14, NKAIN4, ISG20, NLK, TNNC1, PUF60, HAO2, JMY, PNLIP, DUSP3, CXCL1,
CYSTM1, EIF4E1B, HS6ST1, YPEL1, SLC7A7, SERPINF1, RGS9BP, HIVEP3, MTIF3, SLC38A5, TMEM100, RRAS2, FLYWCH2, DRD4, CFAP251, HCFC1R1, DUSP7, MRPS23, ARMH1, RPGR, MLLT3, XYLT2, CD276, EEF1B2, P2RY1,
SP8, LDLR, MTDH, FARP2, HOXA3, LINC02961, PGC, RSRP1, PEX11G, TRAV13-2, LRP2, FKBP4, SIDT2, CENPH, TNNI3, USB1, SLC38A1, NOS1, SLC24A1, FBXL2, TMEM25, CCL3, CSTB, LSM14B, ABTB2,
WNT9A, UNC13D, TIGD7, ADCK1, NUDT22, CDC26, VDAC1, DYRK4, NUDT15, CTNS, SLC22A5, LALBA, GNPDA1, PELO, DXO, KIF2B, DUSP23, ATR, ZNF845, STK40, DCTN4, ZNF316, BCKDHB, PLD4, DHX57,
DEPDC1, CLEC2D, HNRNPDL, RTN2, PPP1R12C, NTAN1, KLHL10, NT5DC4, TMPRSS11B, PALLD, CPEB3, KANSL1L, DRC3, AQP6, GLE1, ZNF579, CCDC38, PIBF1, C1orf122, MED14, SLC35A3, RPS9, TSC22D1, ERCC6L2, GRPEL1,
CASP2, MYL12B, CENPT, GOLGB1, ZFHX3, PTP4A3, FICD, CNBD1, TNFRSF11A, YPEL4, EP400, DGKA, SLC12A1, CENPW, OR5D16, UCP2, CCND2, DTWD1, NCBP2AS2, C19orf38, ENPP1, ERICH6, H2BC13, CKLF-CMTM1, FNTB,
ADAT1, POC1A, ACLY, TRAFD1, C10orf143, ZNF584, ABHD13, BRWD1, GPD1, MAML1, RINL, SYNDIG1L, KLHL40, LIMK1, CYP11A1, HEMK1, ZNF320, PBXIP1, MPPE1, SKI, ZC3H13, FASTK, PPIP5K2, LSM5, NRP2,
ENTREP3, DLEC1, EPB41, MAGEH1, ZNF41, RPRD1A, NRSN1, TIMM10B, SLC7A6OS, COL5A3, DYRK2, DONSON, SMCHD1, ACSF2, WTAP, SLF1, FOXO3, PSMD13, GPR174, CNIH3, GHDC, KCNJ15, GSTCD, ARHGEF38, AP1M1,
NHP2, SEMA5A, GNG5, NLN, RXRG, INPP5B, RPL12, KDM4D, TAF10, PSTK, CEP128, TCAIM, CCDC122, CYRIA, POMGNT1, TRMU, TSSC4, ADAMTSL4, TM9SF1, KMT5A, RPLP2, C4orf17, REEP6, FSIP1, TPM2,
UAP1, BRMS1L, RBM45, SIRT5, TMEM243, KMT2B, B3GAT3, HECTD2, SHANK2, CHST14, TRDJ1, DLG2, ARHGAP4, LACTB, CXCR4, ACO2, ADAM18, CERS4, ABCA6, DDX24, SHLD1, PDE4D, WDR47, FAM13B, IGHMBP2,
ZNF414, CRYL1, CHD1L, CDCA3, CNKSR2, DIP2C, FGB, FERMT1, MSH2, LGR5, PXMP2, NKRF, KCNH8, TRDMT1, MFN2, PIP4K2A, CCNE2, TM2D2, NBEAL2, KIFC2, ASF1A, SLC29A2, ZBTB3, ZNF708, SLC25A33,
ISM2, MYO15B, DMPK, TPM4, H2AC11, NLRP1, NKIRAS2, ATAT1, OPN5, C1orf167, NAA30, FNTA, SEMA4F, MEPE, WWTR1, CSDE1, TBX6, BCDIN3D, PWWP2B, IFNLR1, COX11, NTN1, FBXW8, IRF9, ZNF343,
ZMIZ1, CEP95, CYP51A1, ADPGK, CTCF, ERAL1, ATP5MF, FASTKD4, EXT2, DPH5, THADA, MS4A1, COL9A1, DIS3, P2RY8, TSEN34, STC2, ZNF875, WDTC1, KCND3, DAPK1, NICOL1, USP53, SPAG7, FDX1,
PPIA, NEO1, SORBS3, SLC25A36, CCDC68, PGAP6, HEATR9, GCC2, RAD1, MYBL2, UTP25, MAPKAP1, TGM2, CBX4, TDRD3, ADGRE1, RHBDF2, MCOLN1, CH25H, MZT1, CFAP144, PLEKHG4B, CLDN1, KCNG1, TPPP2,
AVL9, CDK2AP1, ZBTB38, AUH, NBPF3, KRABD3, NUDCD3, TBXT, CXorf38, MTSS1, UBE2N, FXR1, LETMD1, POLR2E, ZFP30, BTF3L4, TTC32, MRPS17, EHD2, ZNF30, GFY, LIG4, RBBP6, ZFP91, GABRA4,
TP53BP2, TMEM45A, CSNK2A2, DCAKD, ZSWIM1, PRELID3B, IQGAP2, NDUFB10, LAP3, CRIPTO, ABI1, SLC41A1, IFT54, HCRTR1, GABRB2, ATP6V0E1, PGPEP1L, RAB11A, DHRS3, NOC2L, CDH22, SULT6B1, HDLBP, KLHL5, PDLIM7,
PRPSAP2, TRIL, ELFN2, ATP8B3, TSFM, OAS2, CRHBP, RPL5, ARFGAP2, NPHS1, ARF5, NOC4L, CCT6A, IL31RA, PTPRO, MTHFD2, ERAP2, ZNHIT1, AGO4, ENC1, PNISR, VDR, PRRT2, B3GLCT, ANKRD27,
MCU, ELOC, TBC1D30, SS18L2, LRRD1, MBLAC2, UBB, SMAD1, PRSS36, SEZ6L, DARS2, IGBP1, SF3B6, PHTF2, MTERF2, DNPH1, PLXNA1, SLC51B, ASB8, AJUBA, ZNF106, ZNF641, GPATCH11, RIPK4, ZNF189,
TUT4, FBXO24, STUM, HNF4G, TGM5, GPR108, ERP29, ABHD3, MTCH1, DNAJC8, CROCC, PSMG4, NOG, KIF3C, CYP3A7, DGKD, EFR3A, RCSD1, CAPZB, SMIM9, CFAP206, TINCR, PDS5A, NEMP1, ZNF536,
GABARAP, SCNN1A, PSMC1, CARD14, NOS2, MMRN2, SLC6A2, H1-0, COX16, GIGYF1, LHX4, RNF44, NCK2, HSD17B10, ALDH1A2, TXNL1, LRRC73, SUGT1, IRF8, RPF2, BMAL2, CCDC181, NTHL1, LRRK2, EFNA1,
SLC9A6, ABCC11, ZNF181, CRYAB, FER, TMPRSS15, GRM6, ATOSB, NT5DC2, CHCHD6, MTRNR2L8, GLCCI1, AQP7, FHIP2B, FCRL1, SMIM8, CLDN23, XPO6, HSPA13, GCC1, PARS2, CAPRIN2, ZFYVE19, THAP3, COG6,
AP1AR, RHOBTB3, SPINT1, PNMA1, CCDC171, SEPHS1, VHL, GNB2, TACR1, COQ8A, PCF11, PTPRZ1, EBP, USP28, CHIT1, NDE1, FMN2, ADGRE2, TEX36, COBLL1, NBPF12, MTUS2, ZNF219, ANKRD13D, SYT7,
MAP7D1, KCTD17, ITPKB, PCDHGA11, TSPAN5, CUL4A, PTRHD1, URI1, MARCHF8, LRTM3, MTERF1, MFNG, CLNS1A, FAM241B, GAL3ST3, VPS39, STPG4, GYS1, CYFIP1, CD93, WDR27, ZKSCAN1, MAN2B2, TRIB1, RPL3,
COX20, ZNF639, CARMIL3, TPP1, MYOM2, FAM3A, GGNBP2, SMNDC1, ZNF324, CEP89, RAB11FIP4, DKK1, CAPNS1, MTRF1, LDLRAD3, WDR62, VPS13B, MYD88, GTF2H3, MIR9-1HG, ODF2L, RSPO2, MICALL1, HAUS4, COQ7,
NMNAT1, CDON, SNRPB2, NPAT, PTGES3L, STAC, MUCL3, SERBP1, CDYL2, ARSB, HIP1R, SORBS1, DNASE1L2, METTL17, CGB7, RFC1, SPX, RIOX1, RRP1, STPG1, NOD2, PKHD1L1, SLC36A1, MMP11, ZNF461,
SNAPC1, UBXN7, ADCYAP1R1, C2orf15, GNB4, GNG13, VAT1, TBC1D29P, CCNT2, MYT1, HAS2, DMRT2, UBE2Z, DRC10, ZFP57, FANCL, RFNG, VPS41, RAB40AL, VPS53, UBXN2B, JAKMIP1, PRC1, PREP, SYDE2,
BRD1, LILRB4, NALF2, PLA1A, RALGPS1, DAZL, DQX1, SLIRP, TANK, ANTXR2, PNMA6F, RTN4IP1, TLL1, KRT10-AS1, GOT1, OTULIN, LPIN3, NCKAP1, NBPF1, SLC33A2, CCDC146, MRPS34, TM2D3, GPR50, NTAQ1,
TBPL1, KIF21A, SCRN1, FCAR, TIAL1, TCF24, ZNF684, ITGAD, TENT4A, NOL3, CCNQ, UBXN4, GPR19, DAP, DDX51, PTCD2, CDC42BPA, XIAP, RAB9A, TRIM28, GMDS, BMPR1A, TYRP1, RPP25, NARS1,
ZNF713, SLFN11, IPO8, CLEC12A, RPS15A, GNL1, HSPB9, CKS2, POLR1F, MARK4, SEC62, ZNF564, REG4, MKRN1, ESRP2, COLGALT2, RAD51AP2, SYPL2, CHD6, POR, CSF2RA, HSPA8, EIF5B, HMG20B, MAPK7,
PLEK2, RASSF3, UROS, AGT, TOX4, COMMD3-BMI1, CAPN1, ATP1A3, TRBC1, BNC2, NPIPB2, ZNF880, ZNF416, ARHGAP1, SLC7A1, NDUFA8, HS3ST3A1, THY1, KBTBD7, CALD1, ANKIB1, KCTD12, ZBTB11, CSF2RB, KRTAP4-8,
SUSD1, BAIAP2L1, U2AF1L4, AFG2B, DBF4B, PLEKHO2, CHAF1B, VSTM4, DOCK6, ELL3, PYCARD, PPP1R3E, MTHFD2L, LONRF1, TXNDC17, PRR7, NCK1, TNFRSF10C, TDRKH, WDFY3, MAPK8IP1, ILRUN, ZBBX, JADE3, KRTAP6-3,
ZACN, SLC36A3, CYP39A1, SMARCD2, ARSA, ASNSD1, CATSPERD, CACNB1, GON7, KIF22, ADIPOR2, NMD3, RAB33A, UBP1, TMED2, PCSK2, PIGY, PCYT1B, COX14, AKIRIN1, DYRK1A, P2RY10, C2orf92, ZNF524, PARVG,
SLK, SIRT4, ASPHD1, RPUSD1, CCNJL, SLCO2B1, MTAP, MTCL2, NGRN, NAPRT, DNAJC1, FOXM1, PIP4P2, XKR6, KAT5, TRIM11, GEMIN8, UNC5A, CD40, SKIL, ABCC8, CMPK2, KLF6, EVC, PIDD1,
ARHGAP5, HTD2, PTPRU, CNOT12, ANKRD13B, ONECUT1, USP41P, DAGLA, MRPL10, ZC2HC1C, TEPSIN, NEK1, LOC441493, ZC2HC1A, VWA5B2, MELK, NEDD4, CAPN12, PDE7B, N4BP2, VPS11, METTL16, RDM1, ZNF415, GTPBP3,
NOXO1, TMEM183A, MRPL43, KHDRBS2, KYAT1, MSH3, REXO1, NKX6-2, DMRTA2, SEPTIN8, STK38L, NOL7, MFHAS1, ZNG1E, TOMM40L, MRPS24, TTPA, PIK3R3, SMAD2, TTC23, MIB2, PHF21B, ZFYVE28, MTA1, OLAH,
RSPH3, EXOC3L4, SEPTIN11, CEP41, SOWAHB, RNF111, FAF2, KLHL9, MRPL4, PPP1R8, ELK1, ARL4A, MAP3K14, INSM1, ZNF93, C18orf32, UNC45A, DHX8, SRSF8, SMARCC2, LPP, GALNT9, SPATA1, ARRB2, INPP5E,
IFT80, TNFSF9, WDR93, MS4A3, VPS52, SNX11, LRP12, ZC3H7A, BCL2, SIPA1L1, HMCES, COX6B2, SAMTOR, LHFPL2, KCNQ2, IFT38, MRPL18, KCTD10, SPSB1, PPP1R37, CCDC97, STX17, EXOC4, KLC4, SHMT1,
CCDC28A, DLG4, SIRT3, ZNF776, ATP5MK, PBX3, TTC39A, ATP6V0A4, B4GALT6, SPINK5, STK11IP, TAS1R1, MINK1, ABCA4, PORCN, KANSL2, RTN4, NHEJ1, ADGRL2, SEC61G, CREB3L4, HSPA5, RPAP2, DDX46, ECI1,
IRAG1, ANO3, SLC16A4, SAXO5, ZC3H15, TMEM135, CDH3, ROCK2, DRC5, DLK2, PPME1, NLRP3, HOXB9, LYSMD1, PTPN3, ZNF207, BTAF1, MYLK3, PLEKHF2, ATL2, HDAC9, ZKSCAN5, ERP27, UBA2, GTF2F2,
OR51I1, IL12RB2, SLC41A2, VCF2, ATP6V0B, TAPBP, VPS33B, PTCH2, IGLV3-22, ARHGDIA, TUBGCP4, FAM111A, CASQ2, ZNF266, EMB, IL1B, CCL4L1, ANKRD6, GPR20, RHBDD2, RAB11FIP1, KCNH4, SHOX, RDH14, LSM1,
ADCK5, H2BC9, RPL18A, HAT1, PLXND1, FRYL, MTHFSD, BTN2A1, ZDHHC2, DAB1, POLR2I, EVPLL, CCL1, LARP4B, IGLV8-61, EFS, KRT85, SAMD5, RANBP1, CACNB3, UNG, USH1C, SCAF4, ESPN, GATB,
CORO1A, PLGRKT, LIAS, FZD3, MROH6, STARD13, TOR2A, SH2B1, CTDSPL, EML5, RNLS, NR2F6, UVSSA, TM4SF18, PLPPR4, TKFC, LRP10, MCMDC2, GABRR1, TRAJ28, RBBP9, GRK3, NABP1, HIF1A, RPS18,
ATG10, RABGAP1L, SLC4A2, EHD3, AGGF1, CCT4, RAI1, GFUS, TIMM22, TARDBP, POLR2C, TACC1, SATB2, WASHC3, PLIN3, KDM4C, RADX, ARL8B, GRPEL2, KBTBD2, AK2, CARNMT1, HOXD12, FAM149B1, RNASEK,
IAH1, AFP, CASK, SETD7, WDR81, ECH1, TAF4B, PGRMC2, HTR4, OSR2, HSPA6, FEM1A, EML1, SRC, ADAMTS18, ITGB6, PINLYP, NBAS, PLS3, SPATA7, CLOCK, CYB5R1, CENPE, OR6X1, CDKL3,
SNX13, FTCDNL1, SCAI, XPA, SLC16A13, XK, FAF1, GALNT6, PDHB, MIS12, LRRC24, CFAP126, FHL3, SELENOF, TMEM170A, GPKOW, MYOD1, ZNF696, LEF1, MACIR, SMARCD1, ARL16, MECP2, NPLOC4, EIF4E3,
TEFM, ZNF397, KLF10, PARP6, TMEM186, ORC1, CFAP263, HADH, SERTAD2, CDC42EP3, BBC3, GSTO2, PET117, ATG14, IFT172, COL12A1, TENT5B, SERTM1, KCNT1, NEU1, ATF2, DNAH14, GRHL3, COLGALT1, SMC1B,
ZDHHC13, CYTH2, JCAD, FIS1, APLN, GRM5, RPL26, GRIA2, SERGEF, POM121C, MRPL30, ZNF408, ROBO2, ETFA, CYTIP, EMSY, LY6L, MAP3K3, CENPC, UPF2, TMEM14C, TSR1, PSMC3IP, PTTG1IP, CADM3,
CCDC86, MAD2L1, MIGA1, SIGLEC14, KPNA2, ADAMTSL1, ARL2-SNX15, NFE2L2, ATP13A1, CDC6, ANGEL1, KCNH3, ICMT, ZNF674, R3HCC1, SEC22C, CBARP, IGF1, WHAMM, RNF150, SEMA6D, ADAM10, PDP1, CALCRL, AGRN,
ACSBG1, ZNF81, BCOR, DNAJC5B, NT5C2, KCNQ4, CCDC42, ZNF76, L2HGDH, CHMP6, EFCAB13, RGS4, HOXB6, CCM2, L3MBTL2, PAK1IP1, CIMIP5, TGOLN2, ADAT2, PDF, GBE1, TPH2, PIK3CA, CEACAM16, SDCBP,
DYNLRB1, GALR1, MYO15A, TMEM200C, RPS19, BET1, KIF16B, HOXD9, FOXP3, ENPP6, ZSWIM4, DDX39B, KLRG2, SRRM2, ALOX5AP, H2BC3, FRG2C, AIRIM, GTF3C2, MAPK14, PHETA1, POU4F1, NME5, CSPP1, OMD,
PNLDC1, CCM2L, CHRNA9, ITGAL, CPSF4, PEX13, UBE2F, PPRC1, GPR183, ZNF512B, LOC400499, KIF25, CLHC1, RB1, RNF151, STK3, HSPE1-MOB4, CMTR1, FGFBP3, BTK, CAMK4, ASB10, GLT8D2, CCDC59, QNG1,
FOCAD, ALKAL2, DRC9, PCNX3, VIP, GNAS, S100A4, ACY1, SOBP, FKBP1B, ZNF274, IL17D, FHIP1A, STPG2, PHF10, CAPN3, SLC39A11, PAK4, SGSH, LUC7L3, NADK2, TOP3B, SP9, PAF1, HACL2,
GRHL1, APEH, TSPAN18, RCC1, CRYBG3, GUCY1B1, ADGRD2, DNAJB2, VPS16, SRFBP1, STAU2, SEMA6A, TRPM4, FAM177A1, INO80, DHODH, MTMR4, NTPCR, RRAS, ENKUR, ADGRL1, GPS1, KIR3DX1, R3HDM1, NSUN2,
MED27, ERLIN2, IGLV9-49, CDC42SE1, RPS3, CFAP90, DCTD, LMNB1, WEE1, C4orf54, APPL2, DLAT, DLX2, GIPC2, MYORG, PTH1R, SMAD6, DUSP14, JUND, DCAF11, PLPP4, ATP5F1B, FADD, FBXO22, PNP,
MSL3, PLAA, PTGS1, PBX2, TBC1D2, AVPR2, SLC26A11, FLVCR1, PSD4, CYP26B1, ABHD12, ZNG1C, ABCB4, NCAPH2, CYP20A1, PGM3, PSCA, ZDHHC4, ACCS, ODR4, XTBD1, AKAP10, PHLDA2, NIBAN3, BORCS8,
SETMAR, AMH, IFNGR2, BCCIP, HPD, ZNF322, HSPB7, GM2A, OAF, COQ6, LRFN2, CLIP1, TAF3, CARD8, SLC9A2, RBFOX3, RND1, JAK2, CGN, PGAP1, AOAH, CRKL, TOMM7, SPAST, SNRPG,
MAGI1, C2orf42, MED10, TNIP2, CCDC194, GGACT, BMP2K, SNTB1, ZNF436, GPR101, CCDC142, STAT1, AP1G1, CEP70, ACTR1B, NIPAL1, PGK1, TMEM74B, EGFR, PPEF2, SLC18A3, KATNA1, GPR155, DNAJC4, TCF7L1,
RBM47, FBXL12, KCNMB2, NDUFB2, PRDX3, MEF2D, CCDC9, LEKR1, ALKBH5, KCTD6, DHRS12, CRADD, OPN3, RASAL2, CIMAP1B, SARM1, CSGALNACT1, RASGRF1, SCD5, SESN1, CRB2, ZNF837, EIF4A2, SLC18B1, NUDT21,
GANC, MTMR8, CCDC39, RHOT2, ZNF282, CMTM5, ABCF1, IL32, RBM43, RALGPS2, VIPR1, SNRPA, TRAJ47, KCNN4, GCLC, CIMIP2A, TMEM105, CTU1, TEAD2, FAM229A, CASP12, NRIP2, MOGAT2, FKSG49, ABHD15,
CD6, HES1, HSD17B14, CAPNS2, RUVBL2, NAPG, ENTR1, DBT, TMEM208, JAM3, SAA2, IMPDH2, PSMD6, FYTTD1, GTF2I, ZNF774, SH3BGR, PCM1, USP54, LRRC32, CREM, NLGN4X, BSPRY, CUL7, DNMBP,
SZRD1, CTNNB1, ACTL6A, MAK, SSC5D, C8orf34, SATL1, ADA, PLPP3, ZNF215, NFYB, KREMEN2, YIPF5, WASL, EIF2AK2, COX10, NRBP1, PCDHA12, VMA12, CCND1, LIMK2, PIMREG, SELP, ERG28, ANKRD44,
PPP1R3F, TAF15, DSTN, FGF22, BTG1, ZNF174, ATP6V1D, CASC3, CFAP141, TPRA1, DENND4A, ABCA10, MKS1, STAM2, PCSK6, CST11, BAHCC1, SEZ6, SEPTIN6, TESK1, RPN1, C17orf100, SLC49A4, NIPSNAP3A, SYAP1,
PRSS53, POU6F2, SLC34A1, KLK11, KCNK12, CD72, CSNK1A1, TMEM175, ZNF493, FLT4, POLD3, KPNA1, STRADA, PRMT3, CMC2, FAAH2, NR2E1, ANO7, USP2, USP44, GATM, WDR18, TRIM33, NSUN4, GOLGA1,
SEC14L1, EEF2, SLC37A3, DCHS2, PLBD2, PI15, ELOVL7, SPART, LHFPL5, TMEM238, NAF1, FBXO15, DLX4, EMC10, SRCAP, FEM1B, CNNM2, NPTX2, TNFRSF14, MTRR, SLC18A1, CFAP69, PSAT1, INTS13, RCHY1,
SMG6, HLX, C15orf40, TNFSF4, CYP2C9, BTNL2, SRRM1, BICRAL, SCPEP1, ARHGAP31, CHI3L2, HOMER2, CCDC80, APBB3, ADORA2B, MAP3K15, ZNF491, LY6K, IFNW1, SIGLECL1, SBF2, GAMT, ACER3, CERCAM, FAM156A,
ZNF268, PTPRM, ELAPOR2, PGAM5, ZNF519, HEY2, TMEM128, DPY30, SOCS3, TOP1MT, USP15, MITF, ACAP3, RAB26, HAPLN1, AK5, P2RY14, TSPYL1, SENP8, CEP295, PDE3B, ABCC3, KASH5, DGKH, YPEL2,
CCDC78, BOP1, HOXA1, B3GNT5, UNC119, ZNF146, CD80, MAP1B, SMAD4, FBL, DDX25, SLC35E3, MFAP4, EOLA1, H2AZ1, GPX5, PECR, PLCL1, SPICE1, ARHGEF10L, CA12, FAM161A, IFNAR2, AZU1, QSER1,
POFUT1, C19orf48P, NELFCD, PPP2CA, SYNGAP1, LRIG1, MTMR7, DCAF13, AFG2A, POLR2G, GTF2A2, HSPG2, ACYP2, NANS, SYT12, DHRS9, FDCSP, KRIT1, SPSB3, FUT4, CRYM, TSC22D4, ZNF260, SNU13, ODC1,
KIF2A, GEMIN5, C5AR1, PLCG2, SLC23A1, GSTM2, TYK2, PSG7, ANKRD10, ATG16L1, MDP1, APOE, IGFLR1, SPC24, ERFE, IL15RA, NME9, RRM2, HENMT1, TIMM17A, MARCOL, DVL1, TNFAIP3, GOT1L1, TIMCC,
FBXO31, BAIAP2L2, CENPBD1P, SPA17, ALDH1L2, ZNF385A, PDCD2, CDH10, EFCAB5, PRR23C, ISCA1, TSC1, KCNH7, C2CD2L, SPRED1, SUPT5H, FUNDC1, REPS1, PSRC1, FAM234B, MPV17, ST6GALNAC5, PACSIN2, ATPSCKMT, ARID3A,
MTMR2, CPSF1, TGFBI, MAP9, SPRY4, NIN, FAM13C, C1orf226, SLC37A1, PARP9, CSTF3, HEXIM1, TCF3, SGCZ, KLHL36, CPNE6, ITGBL1, LAMTOR2, ZCCHC10, SLC33A1, MTRNR2L1, HACD2, SLC25A20, DOCK4, SNX3,
KCNE1, SPTBN1, PFAS, SDF2, PSD3, SLC30A2, CYTH1, ASF1B, KRTAP27-1, LAMC2, KRTAP2-3, PRTFDC1, MYCBP2, METTL22, IL1R2, SKIDA1, PDE6G, GRWD1, RNF213, MDM4, GNAZ, TPSG1, ZFHX4, STXBP2, XG,
MARCHF9, FFAR4, RXFP1, TADA3, APH1A, KIF20A, LRG1, TTC33, CD79A, TSSK3, ERGIC3, MAIP1, CEP55, LRR1, NCKAP1L, HOXD11, FAM3C, ZNF608, GON4L, ZNF487, FXYD5, GATA4, EVC2, PYGB, SHISA5,
MON1B, EFEMP1, GSR, TCEAL6, TAF9B, PTMA, JMJD7, DYRK1B, TSPYL2, PLXNA4, MARVELD3, KLHDC2, FBXW4, MIIP, EDC3, ZNF382, RAB40C, ZP1, SLC35B3, UBAP1, DCC, COX17, ZBED8L, CASZ1, PTGR1,
GSDMB, BNIPL, EP400P1, TBC1D10A, STRBP, HARBI1, ACSS1, PPFIA4, GPR34, MT-ATP8, CAPN7, SAA2-SAA4, PLIN5, NSA2, PCGF6, DRAP1, RPP30, BBS4, UTP18, TRAM1, PRMT6, MAPK10, DOCK5, HIP1, RGR,
RBBP7, PMF1, BRD8, KRT6C, PEX1, CC2D1B, ZNF711, ARHGEF9, TAF1B, PDE10A, SOWAHC, ARL5A, CDKN1B, KDM1A, ARPIN-AP3S2, GPRC6A, MYO3B, ZNF75D, SLC25A32, AMFR, BORA, PDGFRA, PRH1, TRAJ59, CARD10,
NAALADL1, DTX3L, AKR1D1, ZNF267, SIGLEC5, RMND5A, SUPT16H, LAMB4, ZBTB32, PLXNB2, PIAS1, TRIOBP, S100A10, ERCC6, TMEM106B, NBEAL1, STXBP4, CATIP, ASMTL, PTPN11, TMCO4, ZNF500, MAP2K3, MMP3, NFATC3,
PTPDC1, SDHB, TMEM115, CLN3, PCDHB16, ICE1, ZBTB7C, PGD, BTBD9, CAGE1, UTP4, TGM1, RPL36, KRTAP21-3, UBE2S, TRAJ44, PERP, ANO9, VTI1A, MNT, TMEM198, PPFIA2, TYROBP, EXOC1, MED13,
AP1S1, RBM28, MAGOH, IRAK1BP1, ARMC9, HOXD13, DIAPH1, INAFM2, DNAJC30, LDHB, HK1, NACAD, GCGR, GREB1, SERINC3, SNAPIN, C14orf132, CDYL, OTUB1, RAP1B, DDX60L, RARA, CASTOR3P, BICD1, MGAT2,
SPPL2A, PRPF31, ZNF664, ZBTB7B, RILPL1, BZW2, SHF, GBA1, TTC7A, ADARB1, NXPE3, ZNF442, OR4C46, MAPK1IP1L, ACADS, VPS4A, TLR10, CPAP, PDXK, MDH1B, POFUT3, FBXO47, IL10, ARFGEF1, COXFA4L3,
FAS, MAPKAPK2, E2F3, YRDC, MRPL21, UCKL1, LRRC41, THAP9, MVP, NFATC2, BID, LPCAT3, ATP5MC2, TMIGD3, SRGN, CHRNA7, FOXRED2, HECW1, NRBP2, NTMT2, GIPR, TMCO1, SBDS, GMPR2, F7,
IFT43, LMO3, DPYSL4, C1orf198, RND3, ZER1, CNN2, MICOS10, ZYG11A, PTPRD, FKBP11, EIF5A2, RBM22, SH3GLB1, PARP3, DHX37, POLE2, CCDC149, COL4A5, KCNAB2, CDC45, NPW, TWF1, SIVA1, BRD7,
HSPE1, SPESP1, BCO2, ACTG1, UBE2A, CCNK, PYURF, PDGFB, CHPF, EFCAB6, CDCA7, TRAF3, PARPBP, LAMP2, CCDC88A, AKNA, MRPS7, OSM, MGAT3, JARID2, SELENOS, EFNB2, DCUN1D4, TSLIG3C, RIN1,
IL5RA, PRSS33, PLAU, VPS26C, FSHR, CDIN1, ZC3HC1, TRMT2B, TSPAN11, PRSS27, SEC24A, DEF8, IGSF9, FAR1, TRIM9, MS4A14, DNAH1, SELL, DDB2, MED19, RAD51, PIERCE1, POLR3A, NKX6-3, UBTF,
TIPARP, NRG2, ZFP91-CNTF, PRKRIP1, C4BPB, TMEM18, PPM1G, SNX4, CISD1, CHRNB1, ACHE, SFSWAP, CEP57, SLC60A2, ADAD1, NEUROG2, EXOC5, GRIP2, GRB7, ZNF613, CRIP2, TMEM132B, IKZF5, FAM107B, TMPRSS11D,
PDC, ANKMY2, NMNAT3, VDAC2, AKR7A2, FARSB, PTPN5, NINJ2, MXD3, C21orf58, WDR4, CWF19L1, BTBD6, HINT2, LAMTOR4, BCL9L, NR4A3, C9, DYNC2LI1, CHL1, ATP11B, DRAM2, PDZK1IP1, PHLDA1, CHSY1,
LMF1, CCDC66, BPNT2, SMIM10L1, TAF1D, MAGEB2, TRIP4, TAS2R20, ZNF28, PAPSS1, REEP4, PLB1, HEMK2, CHRM2, SLC35C1, FMC1, PCCA, TRGV1, BMERB1, DUSP6, SMIM2, DNAJA2, ASB16, SAT1, CRTAP,
ARID4B, PRKAB2, ZDHHC7, TFCP2, PHF3, COPS5, STIP1, ARHGEF19, ZFP69B, RIMOC1, KDM7A, CFAP47, MIDEAS, ZNF354B, GANAB, ZBP1, HIBADH, CYP2R1, ADIPOR1, RNASEL, EMILIN1, RIBC2, ETDC, SRBD1, EVL,
SLC9A4, CCDC92, TPBGL, PAX8, NELFB, ERG, LAMB2, ECT2L, AZIN1, ZNF350, MORC2, PRKACA, SREK1, CDC42BPG, PLXNC1, TDRD10, ERMAP, BACE1, CASP6, KCNC4, GOLM2, EEF1E1, RAD51AP1, RAB33B, TXNIP,
TICAM2, FKBP7, TCAF1, ADISSP, TBXAS1, DIP2A, PURA, WDHD1, MXD1, ANAPC13, CDCA4, TUT7, SVIP, ADCY4, ZAR1L, GMFB, TMEM158, LEMD3, STK39, PCNA, PPP2R5B, CAT, P3H1, B4GAT1, FAHD1,
DNHD1, TTC4, PDCD5, SLC6A6, KLHL32, MAPK8IP2, HORMAD2, APBA3, MEST, MMP1, SRSF4, CRYGN, PARP10, CACTIN, SKP2, FBXL20, KGD4, SPIN3, HDHD3, ANKRD23, ANTXRL, AP4M1, HNRNPU, IFT88, SNRK,
NCOA1, MROH7, LEP, JMJD1C, PPARA, H2AC18, RAG2, TBK1, C19orf25, RARRES1, PIEZO2, GCNT1, CIMIP2C, RCOR2, SHOX2, ABCB1, CCSER2, UGGT1, GDF9, CDS2, LZTR1, RAD21, FBLIM1, FGD6, CFAP65,
RXRB, ABTB3, DLG5, SARS1, GID4, ABCA7, JAG2, C9orf40, DIABLO, POP7, CPSF6, FCRL4, KIFBP, SELPLG, CSTF1, RPP21, COQ10B, CAMSAP1, ADAM22, STAG2, AP2A1, ZC3H7B, ANKRD49, ECHDC1, FHIP1B,
PRMT9, MYH13, RHOD, VNN2, SLC4A4, COL27A1, TMPRSS4, ACAP2, IDH3A, ARNT, PRKACB, PNKP, TAF12, SNED1, THSD4, DNAJB11, CTDSP2, SYNC, RPL23, SLFN12L, MED24, MAN2C1, SLC15A4, TARS1, DYNLT4,
PFKFB1, RBM19, RALYL, ARHGAP21, POLR2J2, STARD6, SIGLEC10, USP27X, ARPC5, FOXI1, CCDC61, REXO5, CDC16, NAPEPLD, ZNF484, PRSS16, SPSB2, MLX, FPR1, TMEM132D, KHNYN, MDS2, PEDS1, ARHGEF28, NGFR,
DLL1, GOLGA3, CXXC1, NAA20, FAM78A, LAMC1, NDUFAF5, C10orf67, UNC5D, DENR, COG4, PRXL2A, MGAT1, NCBP2, ACSM1, NMRK1, HELQ, DLX1, FKTN, ZNF585B, ZNF141, TMEM192, UNC119B, DDX43, FAM222B,
MTX3, UBL5, C20orf141, SCHIP1, GRB10, ADAD2, EIF2AK3, SRF, TECRL, CASP10, MEX3D, ENG, COMMD1, GTF2H1, CACNA1C, HYI, EEF1D, CIART, FBXO21, SPTLC2, PATL2, PGBD3, TMEM160, TPI1, MLYCD,
KIF11, FAM228B, RPS16, HDAC6, DHCR7, WNT10B, ZZEF1, FSCN2, FAM43A, ACE2, CCDC24, EMP1, MAGI2, CFAP58, SFTPD, THEM6, ZNF770, OMA1, PRADC1, SORT1, SIX2, HIGD1A, CPEB4, LSM2, LSM4,
RDH11, NKD1, NCAM1, C16orf95, ILDR1, LMTK3, INPPL1, H4C1, DHRS13, MIMS1, PRP4K, CDK5R2, NOXA1, SMIM5, IL21, TBC1D13, C4orf33, SYCE3, AKAP1, AP3S1, ATP6V1G2-DDX39B, RRAGC, HDGFL3, SAA4, PRCC,
CEPT1, DHX16, LPCAT4, RBM26, PNOC, SASH1, HYOU1, PDK4, UHRF2, PLPP2, USP5, HOXA6, CLUL1, RHBDD3, GORASP1, POPDC2, PYROXD2, SHOC2, IQCF3, TRNP1, PPP4C, VPS72, TUBA8, SDC2, NONO
